UDP-xylose transmembrane transport
Saccharomyces cerevisiae S288C, Gene Ontology annotations

The directed movement of UDP-xylose into, out of or within a cell, or between cells, by means of some agent such as a transporter or pore. UDP-xylose is a substance composed of xylose in glycosidic linkage with uridine diphosphate.

Identifier: GO:0015790
Parent terms: is a pyrimidine nucleotide-sugar transmembrane transport
Aspect: biological process
Evidence codes: IEA electronic annotation

Genes annotated directly (1):
- YEA4 (Yea4p): involved in, IEA
